potassium channel complex (GO:0034705)
Mus musculus, miEAA, GO Annotations indirect mature

microRNAs (18):
mmu-miR-7b-5p, mmu-miR-3065-5p, mmu-miR-297a-5p, mmu-miR-199a-5p, mmu-miR-9-5p, mmu-miR-34b-5p, mmu-miR-324-3p, mmu-miR-19b-3p, mmu-miR-124-3p, mmu-miR-301b-3p, mmu-miR-15a-5p, mmu-miR-223-3p, mmu-miR-362-5p, mmu-miR-1199-5p, mmu-let-7b-5p, mmu-miR-26a-5p, mmu-miR-181a-5p, mmu-miR-340-5p
